Organism: Homo sapiens
Source: DSigDB
Evidence: PubChem bioassay activity

Targets (13):
- ABCB1 (ATP binding cassette subfamily B member 1)
- AR (androgen receptor): Potency 42.7056 uM
- ATXN2 (ataxin 2): Potency 31.6228 uM
- CYP19A1 (cytochrome P450 family 19 subfamily A member 1): Potency 47.9165 uM
- CYP3A4 (cytochrome P450 family 3 subfamily A member 4): Potency 19.9526 uM
- DRD1 (dopamine receptor D1)
- KCNH2 (potassium voltage-gated channel subfamily H member 2): Potency 1.4125 uM
- MAP4K2 (mitogen-activated protein kinase kinase kinase kinase 2)
- MDM2 (MDM2 proto-oncogene)
- MDM4 (MDM4 regulator of p53)
- PPARD (peroxisome proliferator activated receptor delta): Potency 24.2353 uM
- TDP1 (tyrosyl-DNA phosphodiesterase 1): Potency 16.3601 uM; Potency 25.929 uM
- UBE2N (ubiquitin conjugating enzyme E2 N)

Compound: FLUOXETINE HYDROCHLORIDE
